Manidipine dihydrochloride
Homo sapiens, DSigDB

Evidence: PubChem bioassay activity

Targets (7):
- NR1H4 (nuclear receptor subfamily 1 group H member 4): Potency 11.8823 uM
- CYP19A1 (cytochrome P450 family 19 subfamily A member 1): Potency 13.3332 uM
- ESR1 (estrogen receptor 1): Potency 8.4852 uM; Ratio Potency (uM) 11.9856 uM
- PPARG (peroxisome proliferator activated receptor gamma): Potency 9.4384 uM
- TDP1 (tyrosyl-DNA phosphodiesterase 1): Potency 4.7318 uM; Potency 6.6838 uM
- NR3C1 (nuclear receptor subfamily 3 group C member 1)
- AR (androgen receptor): Ratio Potency (uM) 10.28 uM; Potency 13.4481 uM; Potency 23.7101 uM
